microRNA: gga-miR-10b-5p
Species: Gallus gallus
Database: miRDB v6.0
Method: targets predicted by MirTarget, scored from 50 to 100; a score above 80 is most likely real

Predicted targets, score 80 to 90 (38):
APH1A, ATG14, BDNF, CADM2, CNOT6, DIAPH3, FAM174A, GALNT1, GDAP1, GOPC, GTF2H1, IFFO2, IL1RAPL1, LGALSL, LOC423967, LYG4, MAPRE1, MYD88, NAA50, NCAM1, NCOA6, NCOR2, NFATC3, NR5A2, NR6A1,
PLCL1, PRTG, RAP2A, RBMS3, RC3H2, RFFL, SDC2, SGO1, SUZ12, USP12, WDR26, WNT9A, ZMYND11

Predicted targets, score 90 to 100 (21):
- AHR1A (aryl hydrocarbon receptor 1 alpha)
- TMEM273 (transmembrane protein 273)
- PGBD5 (piggyBac transposable element derived 5)
- CDK6 (cyclin dependent kinase 6)
- EBF2 (EBF transcription factor 2)
- RORA (RAR related orphan receptor A)
- AGPAT3 (1-acylglycerol-3-phosphate O-acyltransferase 3)
- FBXL20 (F-box and leucine rich repeat protein 20)
- FIGN (fidgetin, microtubule severing factor)
- TFAP2C (transcription factor AP-2 gamma)
- TIAM1 (T-cell lymphoma invasion and metastasis 1)
- TRIM13 (tripartite motif containing 13)
- DAZAP1 (DAZ associated protein 1)
- SYNGR3 (synaptogyrin 3)
- SKP1 (S-phase kinase-associated protein 1)
- KPNA5 (karyopherin subunit alpha 5)
- EPHA5 (EPH receptor A5)
- LHFPL4 (LHFPL tetraspan subfamily member 4)
- KLHL29 (kelch like family member 29)
- CSMD1 (CUB and Sushi multiple domains 1)
- ACTG1 (actin gamma 1)

Transcript models since retired from RefSeq, score 80 or more (28):
- NM_204265
- XM_004937722
- XM_004937723
- XM_004937725
- XM_004937731
- XM_004938382
- XM_004944560
- XM_015275621
- XM_015278887
- XM_015278888
- XM_015278889
- XM_015279004
- XM_015285053
- XM_015285054
- XM_015285055
- XM_015286149
- XM_015286151
- XM_015286152
- XM_015286154
- XM_015288520
- XM_015288794
- XM_015288799
- XM_015288805
- XM_015288813
- XM_015295264
- XM_015295542
- XM_015299657
- XM_416699
